PMC9530161-41419 2022 5296 MOESM2 ESM.xlsx-Tab8 TRIM11-KD-up genes-Table 8 Up-regulated Genes In TRIM11-KD TRIM11-KD1 Control Overlap TRIM11-KD2 Control
Homo sapiens, Enrichr library Rummagene signatures

Study: PMC9530161
Set type: gene sets mined from supplementary tables of open-access papers
Resource: https://rummagene.com/

Labelled up (206):
ABCC3, ABCG1, ABI3BP, ACKR3, ACSS1, ADAMTS14, ADAMTSL1, AIF1L, AJM1, AKR1B1, AKR1B10, AKR1B15, AKR1C1, AKR1C2, AKR1C3, AKR1C4, ANO9, APOBEC3B, APOBEC3D, APOBEC3F, APOBEC3G, APOBEC3H, APOE, AREG, ARID3A,
ARTN, ASS1, ATP9A, B4GALNT4, BMPER, C1QL1, C3, CATSPERZ, CCDC74A, CCDC74B, CCDC78, CCDC85B, CCN5, CCR10, CDC42EP5, CDK15, CDK18, CEBPD, CILP2, CLDN3, CNOT4, CPAP, CREB3L2, CST6, CX3CL1,
CXADR, CXCL16, CYP2S1, DAAM1, DAW1, DIRAS1, DNM3, DPP4, ECSCR, EFNA3, ENTPD7, EPSTI1, EXPH5, F3, FAM107A, FAM229A, FAM241B, FBXO6, FCMR, GADD45A, GAL, GASK1B, GCLM, GDF5, GPR135,
GRAMD1B, GRB7, GRIK4, GRTP1, HAGHL, HFE, HKDC1, HSPA12A, ICOSLG, IER3, IER5L, IFIH1, IL1B, IL24, IL2RG, IL6R, IL7R, ITGA7, JAG2, JAK3, JCAD, KITLG, KLF17, LACC1, LCN2,
LMTK3, LRRC61, LY96, MAGEC2, MATN2, MDGA1, MESP1, MMP24, MOXD1, MT1X, MT2A, MUC1, MUC4, MX1, MX2, MYO1D, MYSM1, NDRG4, NEU3, NEURL1, NPTXR, NQO1, NRARP, NUAK2, OSGIN1,
P3H3, PANX2, PARD6B, PDE9A, PDZK1IP1, PHF7, PIBF1, PIERCE1, PIH1D2, PLCG2, PLEKHS1, PODNL1, PPIF, PPL, PPM1J, PTGFRN, PTGS1, PTPRB, PTPRR, RASD2, RBM43, RBM47, RDM1, RECK, RGS4,
RGS7, RHEBL1, RSAD2, RTN4R, RTN4RL2, SAA1, SAA2, SCARF1, SCARF2, SCG5, SEMA3E, SERPINA1, SH3BP5, SIRPA, SLC12A7, SLC22A4, SLC7A11, SLFN11, SLFN13, SLFN5, SNORC, SOCS1, SORCS2, SP6, SPACDR,
STAT4, STMN3, STYK1, SYCE2, TESMIN, TGFB2, THBS1, TLN2, TMEM39A, TMEM40, TNFAIP2, TNFRSF18, TNFSF18, TNFSF9, TNIK, TOX, TP53I11, TPGS1, TRIM29, TSSK3, TXNIP, TXNRD1, UCN, UFSP1, UNKL,
WDR72, WT1, YJEFN3, ZBTB46, ZNF771, ZNF880
